microRNA set: LEAP2
Species: Homo sapiens
Database: miEAA, miRTarBase mature

microRNAs (45):
hsa-miR-100-3p hsa-miR-129-5p hsa-miR-143-5p hsa-miR-150-5p hsa-miR-192-5p hsa-miR-1976 hsa-miR-215-5p hsa-miR-342-5p hsa-miR-3622b-5p hsa-miR-3672 hsa-miR-4279 hsa-miR-4505 hsa-miR-4524a-3p hsa-miR-4651 hsa-miR-4664-5p hsa-miR-4722-3p hsa-miR-4731-5p hsa-miR-4797-5p hsa-miR-5007-5p hsa-miR-500b-3p hsa-miR-514a-3p hsa-miR-514b-3p hsa-miR-5693 hsa-miR-5787 hsa-miR-608
hsa-miR-6499-3p hsa-miR-6727-3p hsa-miR-6737-5p hsa-miR-6747-3p hsa-miR-6747-5p hsa-miR-6776-5p hsa-miR-6778-3p hsa-miR-6782-3p hsa-miR-6812-5p hsa-miR-6814-5p hsa-miR-6817-3p hsa-miR-6819-5p hsa-miR-6864-3p hsa-miR-6873-3p hsa-miR-6879-3p hsa-miR-6895-3p hsa-miR-7110-3p hsa-miR-7155-5p hsa-miR-8055 hsa-miR-8062
